Gene list: Enterovirus D capsid protein 1C version 1
Species: Homo sapiens
Database: Enrichr library Virus-Host PPI P-HIPSTer 2020
Set type: human proteins that interact, or are predicted to interact, with a virus or viral protein
Resource: http://phipster.org/

Genes (17):
- CSNK2A1 (casein kinase 2 alpha 1)
- STAT3 (signal transducer and activator of transcription 3)
- CSMD2 (CUB and Sushi multiple domains 2)
- CD55 (CD55 molecule (Cromer blood group))
- FBLN7 (fibulin 7)
- NPM1 (nucleophosmin 1)
- CFHR4 (complement factor H related 4)
- EP300 (EP300 lysine acetyltransferase)
- CFHR2 (complement factor H related 2)
- GRB2 (growth factor receptor bound protein 2)
- BRCA1 (BRCA1 DNA repair associated)
- ICAM1 (intercellular adhesion molecule 1)
- FN1 (fibronectin 1)
- APP (amyloid beta precursor protein)
- SRPX (sushi repeat containing protein X-linked)
- SRC (SRC proto-oncogene, non-receptor tyrosine kinase)
- STAT1 (signal transducer and activator of transcription 1)
